# miR-5-5p

Organism: Drosophila melanogaster
Source: TargetScan Fly 7.2
Method: predicted from conserved seed matches in 3' UTRs; 8mer sites are usually the strongest, then 7mer-m8 and 7mer-A1

Predicted targets whose best site is 7mer-a1 (63):
Apc, asun, Atg1, Atx2, B52, bbg, Cbl, CG10175, CG10543, CG11634, CG1288, CG13282, CG14131, CG14435, CG1636, CG17807, CG32100, CG32767, CG4049, CG43394, CG43658, CG43739, CG46315, CG6424, Col4a1,
Cyp4s3, flw, Gapvd1, Gfrl, glec, Hr38, Hsp60A, insc, Isha, Klc, lilli, mei-P26, mrt, nej, nSyb, pes, ps, Rbp, Rgk3, rgn, RhoGAP68F, RhoGAP92B, SCaMC, sdt, shn,
sky, slf, SMC3, smo, Sou, sr, Su(Tpl), tay, tmod, twf, usp, vig2, vri

Predicted targets whose best site is 7mer-m8 (68):
5-HT7, alpha-Est9, Arfip, beat-Ic, bur, Cdk4, CG11779, CG12773, CG13995, CG14005, CG1662, CG17724, CG30158, CG31140, CG31183, CG31678, CG32206, CG33181, CG34357, CG4596, CG4629, CG46307, CG46385, CG5412, CG7457,
CG7492, CG7565, CG8841, Chpf, CrebA, dally, Drl-2, E5, eIF1A, fd96Ca, Gad1, Gdap2, GstS1, InR, kek6, l(2)k05819, nAChRalpha1, Nlg2, Nlp, Oga, Pex11c, Pino, Rbp6, repo, Rnb,
Rnf146, RSG7, rumpel, sals, sand, Sema5c, shakB, side-VI, siz, smal, spas, spict, Spp, Ssdp, subdued, tei, tinc, wwk

Predicted targets whose best site is 8mer (28):
Ntmt rost CG9636 CG17068 mamo lig CG10631 enc CG33639 nerfin-1 lili eIF4G2 CG31122 Cyp12d1-p bru3 CG12054 Shaw CG3793 CG4374 CG45086 CG14971 Cyp12d1-d CG12506 Glo1 Pp2B-14D
ems INPP5E GlyT
